Organism: Mus musculus
Source: MSigDB 2026.2.Mm, GO biological process

Members (9):
- Ccl28 (C-C motif chemokine ligand 28)
- Gbp2 (guanylate binding protein 2)
- Gbp2b (guanylate binding protein 2b)
- Gbp3 (guanylate binding protein 3)
- Gbp5 (guanylate binding protein 5)
- Gbp7 (guanylate binding protein 7)
- Igtp (interferon gamma induced GTPase)
- Pim1 (Pim1, proto-oncogene, serine/threonine kinase)
- Sfn (stratifin)

Gene set: GOBP_CYTOLYSIS_IN_ANOTHER_ORGANISM
cytolysis in another organism
Exact source: GO:0051715
